# response to angiotensin (GO:1990776)

Organism: Homo sapiens
Source: miEAA, GO Annotations indirect mature

microRNAs (55):
hsa-miR-30d-5p, hsa-miR-380-3p, hsa-miR-30b-5p, hsa-miR-190a-3p, hsa-miR-548f-5p, hsa-miR-146a-5p, hsa-miR-6867-5p, hsa-miR-511-3p, hsa-miR-584-3p, hsa-miR-148b-3p, hsa-miR-5011-5p, hsa-miR-148a-3p, hsa-miR-4753-5p, hsa-miR-139-5p, hsa-miR-519e-5p, hsa-miR-4455, hsa-miR-1468-3p, hsa-miR-411-3p, hsa-miR-548aj-5p, hsa-miR-135a-5p, hsa-miR-200b-3p, hsa-miR-300, hsa-miR-6768-3p, hsa-miR-138-5p, hsa-miR-5695,
hsa-miR-515-5p, hsa-miR-574-5p, hsa-miR-30a-5p, hsa-miR-335-5p, hsa-miR-124-3p, hsa-miR-144-5p, hsa-miR-142-3p, hsa-miR-548aw, hsa-miR-340-5p, hsa-miR-30c-5p, hsa-miR-584-5p, hsa-miR-519d-5p, hsa-miR-5007-3p, hsa-miR-4662a-5p, hsa-miR-4789-5p, hsa-miR-3688-3p, hsa-miR-30e-5p, hsa-miR-548g-5p, hsa-miR-6507-5p, hsa-miR-1277-5p, hsa-miR-126-3p, hsa-miR-506-3p, hsa-miR-548x-5p, hsa-miR-200c-3p, hsa-miR-203a-3p,
hsa-miR-379-3p, hsa-miR-5093, hsa-miR-625-3p, hsa-miR-4495, hsa-miR-145-5p
